Organism: Homo sapiens
Source: Gene Ontology annotations
Aspect: biological process
Evidence codes: IDA direct assay

Genes annotated directly (3):
- XRCC4 (X-ray repair cross complementing 4): involved in, IDA (part of double-strand break repair via nonhomologous end joining; has input IFFO1) PMID:31548606
- IFFO1 (intermediate filament family orphan 1): involved in, IDA PMID:31548606
- LMNA (lamin A/C): involved in, IDA PMID:31548606

GO term: DNA double-strand break attachment to nuclear envelope
A process in which the DNA double-strand breaks are attached to the inner surface of the nuclear envelope proximal to the spindle pole body, or iMTOCs.
Identifier: GO:1990683
Parent terms: is a chromosome attachment to the nuclear envelope
